DIFLUOROBENZTROPINE
Homo sapiens, DSigDB

Evidence: PubChem bioassay activity

Targets (1):
- TDP1 (tyrosyl-DNA phosphodiesterase 1): Potency 6.5131 uM; Potency 7.3078 uM
